# AADACL2-AS1

Organism: Homo sapiens
Source: Enrichr library lncHUB lncRNA Co-Expression
Set type: genes whose expression correlates most with the named gene across public RNA-seq samples
Resource: https://amp.pharm.mssm.edu/lnchub/

Genes (100):
TAS2R43 ZNF462 H2BC15 OR8B4 H2AC14 DCHS2 ZNF236 H2BC17 OR8G1 FSTL5 FAT4 ZNF286A H2BC13 ZNF624 H2BC7 TUBGCP6 AKAP13 CBLB CCDC144NL KERA AADACL2 H2BC18 KDM5A ELOA3DP H2BC11
SENP5 FBXL13 CLDN20 TET1 CCN4 ALMS1 ZBED6 MEOX2 VPS13B TAS2R20 TAS2R19 EPHA4 OR8B12 TAS2R31 ELOA3BP BARHL2 PPHLN1 H2AC15 MKX H3C1 ADGRL2 MARCOL PCDH18 H3C4 MTRNR2L8
FAM9C BRD1 SCAF8 COL25A1 H2AC7 WDR73 MMP16 OR10D3 USP22 PIGL ASB18 MTRNR2L1 H1-4 ZFHX4 MED12L ARID2 ZBED4 ELOA2 RAD54L2 ODAD2 ST7 OR6A2 ADAMTS9 ADAMTS20 TSHZ2
H4C3 SACS H2BC4 HOMER1 H2BC14 CNTN3 FSCB ELOA3P RBM15 TAS2R30 H2AC17 TEX47 OR8D2 TAS2R46 H4C5 OR8B8 IL17RD H2AC21 H4C2 FAT3 TGFB2 MTX3 WIF1 IGSF10 H4C1
